PRKCI human kinase ARCHS4 coexpression
Homo sapiens, Enrichr library ARCHS4 Kinases Coexp

Set type: genes whose expression correlates most with the named gene across public RNA-seq samples
Resource: http://amp.pharm.mssm.edu/archs4

Genes (299):
ABHD12B, ACACA, ACLY, ACSL3, ADGRL2, AFG3L2, AHCTF1, AHCY, AK4, AKIRIN1, ANAPC1, ANKRD50, ANLN, ANOS1, AP1M2, APELA, ARHGAP11A, ARL5A, ASCC3, AZIN1, BPNT2, BUB1, BUB1B, C13orf42, CAND1,
CANX, CAPRIN1, CBS, CBX3, CCDC6, CCNG1, CCT2, CCT4, CCT5, CCT6A, CD24, CDC25A, CDC6, CDH1, CDH3, CDYL, CEBPZ, CECR2, CHML, CKAP5, CLDN6, CLIC4, CLTC, CNMD, CNOT1,
CRIPTO, CSDE1, CSE1L, CSNK2A1, CTBP2, CTNNA1, CTNNAL1, CTNNB1, CTNND1, CYP2S1, DAG1, DDX21, DEK, DEPDC1, DESI2, DHX9, DLGAP5, DNMT3B, DOCK1, DPPA4, DSCC1, DSG2, ECPAS, ECT2, EIF1AX,
EIF3A, EIF3B, EIF4B, EIF4G1, EPHA1, EPHB4, EPRS1, ESRP1, ETF1, F11R, FAT1, FRAS1, FUBP3, FXR1, FZD6, FZD7, G3BP1, G3BP2, GALNT1, GALNT7, GDI2, GINS1, GJA1, GMPS, GNPNAT1,
GPR160, GPR176, GULP1, HACD3, HAUS6, HDGF, HDLBP, HEATR1, HHLA1, HMGB3, HMGN1, HMMR, HNRNPA2B1, HNRNPAB, HNRNPF, HNRNPU, HSD17B4, HSP90AB1, HSP90B1, HSPA9, HSPD1, HUWE1, IARS1, IARS2, ICE1,
ICMT, IDH1, IGF2BP1, IGF2BP3, IGSF3, IPO5, IPO7, ITGAV, JADE3, JPT2, KCTD3, KDM1A, KDM5B, KIF11, KIF20A, KIF5B, KPNA4, KPNB1, KRAS, KTN1, L1TD1, LAPTM4B, LARP1, LARP4, LARS1,
LGR4, LIN28A, LMAN1, LMNB1, LMNB2, LRATD2, LRPPRC, LRRC31, LRRN1, LSM14A, MAL2, MAP7, MAPK6, MCM4, MIB1, MLEC, MSH2, MSH6, MTA3, MYH10, MYO1B, NAA50, NCAPG, NCAPG2, NCKAP1,
NFE2L3, NLGN4X, NLN, NONO, NPM1, NRAS, NSD1, NUCKS1, NUCLEOLIN, NUDT21, NUFIP2, NUP205, OPA1, PABPC1, PAICS, PANK3, PAWR, PCDH1, PDIA4, PDIA6, PHC1, PIK3C2A, PKP4, PLAA, PLEKHA8,
PLS3, PODXL, POLR3G, POU5F1, PPAT, PPP1CC, PPP4R2, PRDX1, PRKDC, PRPF40A, PSIP1, PTPN11, PTPN13, PTPRK, PUS7, QSER1, RAD21, RAD23B, RAI14, RANBP2, RARS1, RBBP8, RBM12, RBPMS2, RCC2,
RCN1, RRAS2, RYK, SAE1, SALL2, SALL4, SELENOI, SEMA6A, SEPHS1, SEPTIN10, SERBP1, SFRP1, SINHCAF, SLC16A1, SLC25A13, SLC25A24, SLC38A1, SLC38A2, SLC39A10, SLC39A14, SLC7A3, SMARCA5, SMARCC1, SMC4, SPCS3,
SRSF1, SSB, SSRP1, STAU1, STK26, SUDS3, SUPT16H, SYNCRIP, TARS1, TEAD1, TEAD2, TENT5B, TERF1, TJP1, TM9SF3, TMPO, TNPO1, TOMM20, TPM4, TPX2, TRIM71, TSR1, UBA2, UBE3C, UBFD1,
UBQLN1, UBR5, UGP2, USO1, USP44, USP9X, VANGL1, VCL, VCP, VRTN, WASL, WDHD1, WWC2, XPO1, XPO5, XPOT, XRCC5, YAP1, YBX1, ZDHHC20, ZFP42, ZIC5, ZMYM4, ZSCAN10
